Organism: Drosophila melanogaster
Source: FlyBase phenotype annotations (phenotypic class, or the anatomical structure affected)

Genes whose perturbation gives this phenotype (1):
- robo1 (roundabout 1): robo1<1> (embryonic stage) PMID:33091076

Phenotype: embryonic/larval midline of ventral nerve cord
Region that runs along the medial anterior-posterior axis (midline) of the late embryonic and larval ventral nerve cord. It contains the cell bodies of unpaired neurons.
Identifier: FBbt:00111741
Parent terms: is a midline of ventral nerve cord; part of larval ventral nerve cord
